# ZNF296 (zinc finger protein 296)

Organism: Homo sapiens
Source: ChEA3 tissue library, upper GI
Content: genes co-expressed with the factor in samples of this tissue

Co-expressed genes (300):
RPL23AP57, MAP6D1, SERINC4, CLIC3, AC003002.4, HDAC11, GRB7, SINHCAFP1, FASTKD4, GLTPD2, P2RY2, TEPSIN, ZNF812P, MNMIP1, TYSND1, ACTL10, RP11-288G3.3, GDF7, DNAJB12, SPAG1, C6orf132, C19orf48P, CTD-3105H18.16, COX20P1, AC008264.4,
RP11-177C12.1, NKX2-8, EPHA1, H2AC16, MAP3K9, UCK2, SMURF2, H2AC21, CDH16, CFAP161, GRAMD1C, MAGED4, PTTG2, ZSCAN1, SLC22A23, ALDH4A1, KCNC3, CEACAM1, RPL3, AC069368.3, PRMT3, ZNF77, CELSR2, PORCN, SNX18P24,
AF131216.1, UST, RP11-490H24.5, AC006539.2, IGFL1, ADCY3, CTA-313A17.3, U91328.2, EXOSC3P1, SETP20, RHOV, RP11-681N23.1, NPM1P14, GOLGA6L17P, NLRP10, HNRNPA1P21, CTC-281F24.5, ZPR1, AC010522.1, GUCY2D, COMT, RP4-700A9.1, AP000619.5, DUSP7, EIF4A1,
RP11-190G13.4, HLA-H, ACAP3, IRF3, RP11-454H13.1, TXNP3, EWSR1, PPIAL4F, RANBP1, DENND10P1, TCP11, SH2D5, RP11-1166P10.1, TMEM54, CD2, HRNR, RARG, RP11-277B15.1, DKC1, RP4-576H24.2, RP11-330L19.1, RP11-365H23.1, GJC2, FHP1, DDX11L2,
RP11-115L11.1, HELZ2, PHB2, A4GALT, PCARE, CNTF, CHMP1A, FBXL6, MREG, ACTG1P12, SETP5, LDHAP2, AC104308.2, GP1BA, DCAF13P3, RP4-633I8.3, CLDN20, TINF2, CYP2D6, AL513122.1, FAR2P4, AC006486.9, TPSD1, HPS6, RP4-612C19.1,
AC007041.2, RP11-428P16.2, MYBBP1A, PTGES3P1, SLC7A1, RGPD8, HOXB1, C22orf23, AC009506.2, HLA-G, ABCF2P1, EGLN1, DUX4L26, CENPCP1, HAUS6P3, AC003682.17, TMEM37, CH17-39B16.2, HMGN1P36, GS1-124K5.10, RSL24D1P1, AL772307.1, IRX4, RBBP8NL, FUNDC2P2,
H2BC12L, RPL12P9, RP11-460N20.4, SNX18P14, HMGB3P31, DOCK11P1, TMEM97P1, AL022578.1, TRIM7, CCR9, XXBAC-BPG111L9.8, CLCP2, ASCL4, CAPNS1, MTND5P2, RP11-343C2.10, ZNF75BP, FOXN1, RP11-1166P10.8, SLC22A13, RPSAP55, ETDB, CA11, RP11-452D2.1, NEK8,
UBE2D3P2, CEMIP, IFFO2, AGGF1P3, XPO6P1, SLFNL1, SCFD2, CTBP2P8, KLHDC7A, NMU, H2AC12, DDX43P1, PDLIM1, ENPP7P11, PTPN13, C22orf15, RP11-603J24.9, AURKC, NHLH2, SDR42E1, ZNF837, RP11-429A20.2, RP11-538P18.1, TNPO1P2, RPSAP12,
AC007318.5, TEX29, RP11-416L21.1, UGT1A8, RLN2, IRX3, ENO1P4, EPHA2, PRSS8, H3C8, SBF1, H3C12, KLRC4, PES1, RP11-311D14.1, WBP1, RPL7P46, RP1-317E23.6, EVPLL, TAS1R3, SLC13A2, SACK1B, KLRG2, TP53TG3C, RPS20P4,
MEF2B, GNL3, ZMYM2, NECTIN1, VDR, RP11-336N8.3, FOXJ1, CAV2, SLC35C1, SLPI, PRR14L, CCDC134, GIPC1, RPL21P38, RPL4, ABTB2, SHBG, UBASH3A, TRADD, H2AC11, C19orf33, CTD-3193K9.1, EDEM1, UBAP2L, TAF1D,
PYGO2, CD8A, TAF15, CYP4F11, USP31, TRIM63, EVX2, ITPKC, CCZ1B, RP11-473P24.2, TBL1Y, EYA2, RNF17, USP18, RPL35P5, NCR3LG1, SLC34A3, BNC1, LYPD3, C19orf44, BLTP3A, DNAJC5, RPL7P21, CYP4F22, RP11-529J17.3,
KHDC1, DEDD2, WNT6, CELSR1, RACK1, ELK4, TM7SF2, AC097523.1, ANO7L1, GATB, DPP9, ADGRE4P, TTLL11, PAQR4, CELA2B, BRD7P5, RPS2, HS3ST3A1, SAP30L, SHC3, TRBV7-1, RP11-569G9.7, LGALS3, TNS4, C11orf52
